Organism: Homo sapiens
Source: Enrichr library COMPARTMENTS Curated 2025
Set type: proteins located in a subcellular compartment
Resource: https://compartments.jensenlab.org/Search

Genes (21):
SSU72L4, CPSF2, CPSF4L, SSU72, CPSF7, SSU72L6, SYMPK, NUDT21, CSTF2T, SSU72L1, SSU72L2, SSU72L5, CPSF6, CPSF3, CPSF1, CSTF2, FIP1L1, CPSF4, WDR33, SSU72L3, TUT1

Gene set: MRNA CLEAVAGE AND POLYADENYLATION SPECIFICITY FACTOR COMPLEX
